negative regulation of mrna processing
Homo sapiens, Harmonizome dataset GO Biological Process Annotations 2015

Any process that stops, prevents, or reduces the frequency, rate or extent of mRNA processing. (Gene Ontology, GO_0050686)

Link: http://amigo.geneontology.org/amigo/term/GO:0050686
Set type: biological process

Genes (28):
- SAP18 (Sin3A associated protein 18)
- ZC3H14 (zinc finger CCCH-type containing 14)
- PTBP1 (polypyrimidine tract binding protein 1)
- TOB1 (transducer of ERBB2, 1)
- C1QBP (complement C1q binding protein)
- SRSF6 (serine and arginine rich splicing factor 6)
- CTR9 (CTR9 component of Paf1/RNA polymerase II complex)
- CCNT1 (cyclin T1)
- CDK9 (cyclin dependent kinase 9)
- BARD1 (BRCA1 associated RING domain 1)
- SRSF10 (serine and arginine rich splicing factor 10)
- CELF4 (CUGBP Elav-like family member 4)
- RNF40 (ring finger protein 40)
- SRSF4 (serine and arginine rich splicing factor 4)
- RNF20 (ring finger protein 20)
- RNPS1 (RNA binding protein with serine rich domain 1)
- RBMX (RNA binding motif protein X-linked)
- SRSF7 (serine and arginine rich splicing factor 7)
- U2AF2 (U2 small nuclear RNA auxiliary factor 2)
- NELFE (negative elongation factor complex member E)
- SUPT5H (SPT5 homolog, DSIF elongation factor subunit)
- TMBIM6 (transmembrane BAX inhibitor motif containing 6)
- PTBP3 (polypyrimidine tract binding protein 3)
- RBM42 (RNA binding motif protein 42)
- SRSF12 (serine and arginine rich splicing factor 12)
- HNRNPA2B1 (heterogeneous nuclear ribonucleoprotein A2/B1)
- SFSWAP (splicing factor SWAP)
- SRSF9 (serine and arginine rich splicing factor 9)
